GO term: clathrin adaptor complex
Species: Saccharomyces cerevisiae S288C
Database: Gene Ontology annotations
Description: A membrane coat adaptor complex that links clathrin to a membrane.
Identifier: GO:0030131
Parent terms: is a AP-type membrane coat adaptor complex; part of clathrin coat
Child terms with annotated genes: AP-1 adaptor complex (6); AP-2 adaptor complex (4)
Aspect: cellular component
Evidence codes: IEA electronic annotation

Genes annotated directly: part of, IEA (4):
- APM4 (Apm4p)
- APM2 (Apm2p)
- APM3 (Apm3p)
- APM1 (Apm1p)

Further genes annotated to more specific terms (6):
- APL1 (Apl1p)
- APL2 (Apl2p)
- APL3 (Apl3p)
- APL4 (AP-1 complex subunit gamma)
- APS1 (Aps1p)
- APS2 (Aps2p)
